Disease: primary ciliary dyskinesia 38
Species: Rattus norvegicus
Database: Rat Genome Database disease ontology annotations
Description: A primary ciliary dyskinesia characterized by significant loss of both the inner and outer dynein arms, chronic airway disease, recurrent sinopulmonary infections, and laterality defects in about half of patients that has material basis in homozygous or compound heterozygous mutation in the CFAP300 gene on chromosome 11q22.1.
Identifier: DOID:0111852
Synonyms: CFAP300-RELATED CONDITION; CILD38; primary ciliary dyskinesia 38 with or without situs inversus
Parent terms: is a autosomal recessive disease; is a primary ciliary dyskinesia
Evidence codes: ISO sequence orthology

Genes annotated directly (1):
- Cfap300 (cilia and flagella associated protein 300): ISO from OMIM; ISO from ClinVar PMID:25741868
